# ZNF438 (zinc finger protein 438)

Organism: Homo sapiens
Source: ChEA3 tissue library, all tissues
Content: genes co-expressed with the factor in samples of this tissue

Co-expressed genes (300):
DAPP1, DDX11L9, PPBPP2, DDX11L2, RP11-578F21.9, MAP3K7CL, RP11-1180F24.1, SCGB1C2, TMEM140, RUFY1, NAT8B, RGS18, NT5C3A, SCGB1C1, CABP5, TREML1, PF4V1, ACRBP, RGS10, LIMS1, CXCR2P1, CAVIN2, DDX11L1, PF4, GSTA6P,
CLEC1B, DDX11L10, E2F6P4, NPL, AQP10, TUBB1, KIF28P, CMTM5, GGTA1P, STX11, MPIG6B, CETP, PTCRA, AKAP19, TRIM40, CTSA, GP9, NCBP2L, PPBP, CTD-3214H19.16, FO538757.2, TREML3P, LY6G6F, BEND2, FCER1G,
H2AC6, TLR5, GRAP2, SPX, MARCHF2, NCOA4, FRMD3, GP6, TLR2, PTGS1, CD68, GP1BA, MLH3, LGALS12, XXBAC-BPG32J3.20, SKAP2, GLYATL1P1, SIGLEC9, PSTPIP2, MAX, RRM2P3, RP11-142C4.5, PILRA, TBXAS1, MORC1,
DDX11L16, SMIM5, LSMEM1, ZNF185, NCF2, HCK, WHAMMP2, MPP1, SLFN14, ENKUR, C3AR1, PTP4A2P2, TM6SF1, DDX11L8, SMOX, MCEMP1, RP11-142C4.4, MINDY1, PDE6H, RSU1, FERMT3, LIMS3, CCR1, P2RY12, RAB31,
MFSD1, PTPN18, SELP, ELOVL7, CD84, PLEK, DDX11L5, TRBV7-5, PADI4, OSCAR, MMD, STXBP2, RPL23AP7, ALOX12, TLR8, C5AR1, IFI30, TMEM40, ENTHD1, EMILIN2, PLEKHO2, ITGAX, LILRB4, SLC15A3, UBXN11,
NLRC4, TLR4, CFAP161, PTAFR, LILRA6, GPX1, SH3BGRL2, LILRB2, CEP295NL, LILRB3, ILK, GNG11, RAB27B, LYN, AQP9, CTSS, ADGRE1, SPI1, ARHGAP18, PXT1, HSD17B3, PLEKHO1, CYBB, HK3, CLEC4E,
MIR1199, PIP4P2, SQOR, ACSL1, TUBA8, IGSF6, STK40, SH3BGRL, MOB3C, ASAH1, CD14, WIPF1, FCGR1A, MFAP3L, HACD4, ANKRD55, SNAP23, TREML4, NXF3, ADGRE2, PRKCD, XK, CLEC12A, RAB32, TPP1,
LITAF, CSTB, TNFRSF1B, PIK3R5, CTD-3092A11.3, TRAPPC1, PLXNC1, IRAK3, GPR84, TSPAN33, TYROBP, GPSM3, PLAUR, LRRC32, EMC3, DDX60L, PIK3AP1, IL17RA, THEM5, ARPC1B, APOBR, NCF4, CLEC7A, ITGAM, DOK2,
IFNGR2, THEMIS2, CCRL2, CTSZ, NINJ1, CCR5, LRRC25, CTC-435M10.3, LEPROT, SYK, CD163, TMEM91, LAPTM5, SIGLEC5, FTL, H3C10, PSAP, CATSPER1, FGR, SIRPB1, CASP4, NOD2, GRN, SIRPA, METTL21EP,
PKHD1L1, GCA, CREG1, HTATSF1P2, PROK2, TREM1, TLR1, RP11-632K20.7, DUSP22, AOAH, H1-6, ANO6, P2RX1, SPDYC, PTPRJ, GLA, ESAM, RAB7B, JSRP1, CTSB, DYTN, AIF1, CSF2RB, PLBD1, SIGLEC1,
SLC11A1, FAXDC2, SH3BGRL3, FPR2, CASP5, MNDA, UBAC2, LY96, MCTP1, FCGRT, ADORA2A, ITGB3, AMPD3, MXD1, CLEC4D, IL10RB, SLA2, P2RY13, IL6R, DOK3, SMIM3, RP11-632K20.2, PDZK1IP1, F13A1, MBNL1,
STOM, PTPN12, CYTH4, GM2A, RNF19B, TOM1, TYMP, NFAM1, SLC43A2, ARAP1, NUMB, GPR55, ARRB2, NAMPT, CR1, CAPG, FYB1, CMKLR1, FCGR3A, RHOG, ACP5, LILRB5, CA2, SERPINB8, LCP2
